Organism: Homo sapiens
Source: DisGeNET, all sources
Class: Neoplastic Process

Score 0.1 to 0.3 (6):
- BRAF (B-Raf proto-oncogene, serine/threonine kinase)
- MSH6 (mutS homolog 6)
- MLH1 (mutL homolog 1)
- MRC1 (mannose receptor C-type 1)
- MSH2 (mutS homolog 2)
- CD274 (CD274 molecule)

Score below 0.1, mostly text-mined (77):
KRAS, PMS2, PTEN, BRCA2, TGFBR2, TP53, MSH3, BAX, MGMT, PIK3CA, ALCAM, ALK, APC, FAS, ATM, ATR, BAAT, CCND1, BRCA1, CD68, CDC25C, CDH1, CDX2, CTLA4, CTNNB1,
EGFR, IFI27, IFNG, IGFBP3, IDO1, KDR, LMNA, EPCAM, SMAD4, MET, MT1X, MT-CO2, MUC2, MUC5AC, MUTYH, SERPINA1, PIK3CB, PIK3CD, PIK3CG, PSMD9, PTGER2, PTGS2, RET, ROS1, RPL22,
RXRA, SKP2, STK11, TLR1, TYMS, PRDM2, PROM1, CD163, MSLN, ZNRD2, DCTN6, SIRT1, SULT4A1, CNOT7, FOXP3, BHD, TMED7, RNF43, GATM, PDCD1LG2, ITIH5, TICAM2, MIR21, MIR31, TMED7-TICAM2,
MTCO2P12, H3P23

Disease: MSI-high
UMLS: C4523846
